GO term: positive regulation of brassinosteroid biosynthetic process
Species: Arabidopsis thaliana
Database: Gene Ontology annotations
Description: Any process that activates or increases the frequency, rate or extent of brassinosteroid biosynthetic process.
Identifier: GO:2000488
Synonyms: positive regulation of brassinosteroid anabolism; positive regulation of brassinosteroid biosynthesis; positive regulation of brassinosteroid formation; positive regulation of brassinosteroid synthesis
Parent terms: is a regulation of brassinosteroid biosynthetic process; is a positive regulation of steroid biosynthetic process; is a positive regulation of hormone metabolic process
Regulates: positively regulates brassinosteroid biosynthetic process
Aspect: biological process
Evidence codes: IMP mutant phenotype

Genes annotated directly (1):
- CES (basic helix-loop-helix (bHLH) DNA-binding superfamily protein): acts upstream of or within, IMP PMID:21336258
